Organism: Homo sapiens
Source: miEAA, miRWalk GO mature

microRNAs (23):
- hsa-let-7i-5p
- hsa-miR-1-3p
- hsa-miR-106b-5p
- hsa-miR-124-3p
- hsa-miR-155-5p
- hsa-miR-16-5p
- hsa-miR-181d-5p
- hsa-miR-182-5p
- hsa-miR-19b-3p
- hsa-miR-21-5p
- hsa-miR-22-3p
- hsa-miR-26b-5p
- hsa-miR-30a-5p
- hsa-miR-335-5p
- hsa-miR-34a-5p
- hsa-miR-532-3p
- hsa-miR-615-3p
- hsa-miR-744-5p
- hsa-miR-877-3p
- hsa-miR-92a-3p
- hsa-miR-93-5p
- hsa-miR-98-5p
- hsa-miR-99a-5p

microRNA set: GO0048268 clathrin coat assembly
